# gga-miR-1a-1-5p

Organism: Gallus gallus
Source: miRDB v6.0
Method: targets predicted by MirTarget, scored from 50 to 100; a score above 80 is most likely real

Predicted targets, score 80 to 90 (43):
AHR1A, ATP6V1C1, C5orf22, CCDC34, CDC37L1, CDCP1, CSMD3, CUL5, DNAJC10, DNTT, EHF, ENDOG, FGL1A, GGH, HERC1, KDM6A, KLHL14, MSI2, MTMR12, MYCN, NAA50, NDC80, NEK7, NEMP2, PCNX4,
PHF14, PLEKHA8, RAB11FIP2, RARS2, RFNG, RP9, SDAD1, SLF1, SLMAP, SMNDC1, SNX16, SPIN1L, TAF2, TANGO2, TBC1D1, TMEM161B, TMEM231, ZNF507

Predicted targets, score 90 to 100 (6):
- BICD1 (BICD cargo adaptor 1)
- DAB2IP (DAB2 interacting protein)
- DUOXA2 (dual oxidase maturation factor 2)
- HMGCLL1 (3-hydroxy-3-methylglutaryl-CoA lyase like 1)
- PPIH (peptidylprolyl isomerase H)
- RUNX1T1 (RUNX1 translocation partner 1)

Transcript models since retired from RefSeq, score 80 or more (55):
- XM_004944220
- XM_015274672
- XM_015275249
- XM_015275250
- XM_015275252
- XM_015276045
- XM_015278928
- XM_015278929
- XM_015278930
- XM_015278931
- XM_015278932
- XM_015278933
- XM_015279534
- XM_015282360
- XM_015282770
- XM_015282771
- XM_015282776
- XM_015282793
- XM_015282794
- XM_015284901
- XM_015287913
- XM_015291515
- XM_015293018
- XM_015293019
- XM_015293020
- XM_015293022
- XM_015293023
- XM_015293025
- XM_015293026
- XM_015293027
- XM_015293028
- XM_015293030
- XM_015293032
- XM_015293033
- XM_015293034
- XM_015293035
- XM_015293036
- XM_015293037
- XM_015293038
- XM_015293039
- XM_015296167
- XM_015296168
- XM_015296170
- XM_015296171
- XM_015296172
- XM_015296173
- XM_015296176
- XM_015296177
- XM_015296178
- XM_015296180
- XM_015296182
- XM_015296183
- XM_015296185
- XM_015297556
- XM_015300449
